oncostatin-M receptor activity (GO:0004924)
Mus musculus, miEAA, GO Annotations indirect mature

microRNAs (33):
mmu-miR-511-3p, mmu-miR-362-3p, mmu-miR-24-3p, mmu-miR-466k, mmu-miR-431-5p, mmu-miR-27b-3p, mmu-miR-27a-3p, mmu-miR-466p-5p, mmu-miR-1187, mmu-miR-142a-3p, mmu-miR-130a-3p, mmu-miR-717, mmu-miR-128-3p, mmu-miR-466l-5p, mmu-miR-466d-5p, mmu-miR-713, mmu-miR-466e-5p, mmu-miR-329-3p, mmu-miR-1198-5p, mmu-miR-1199-5p, mmu-miR-301b-3p, mmu-miR-669e-5p, mmu-miR-425-5p, mmu-miR-466a-5p, mmu-miR-1896,
mmu-miR-3097-3p, mmu-miR-144-3p, mmu-miR-466i-5p, mmu-miR-5099, mmu-miR-1934-5p, mmu-miR-149-5p, mmu-miR-30e-5p, mmu-miR-673-5p
